Organism: Homo sapiens
Source: Harmonizome dataset DisGeNET Gene-Disease Associations
Set type: disease
Association: gene-disease associations curated from genetic association studies
Measurement: genetic association by data aggregation from genome-wide association and other genetic association studies

Genes (58):
ACR, ARHGEF2, ARMH1, BEST1, BMP2, CD163, CD74, COLEC10, CRP, CSF2, CTSK, DKK1, DMD, EBNA1BP2, ESR1, FCN2, FGF23, HLA-B, HLA-C, HLA-DRB1, IL17A, IL17F, IL22, IL23A, IL31,
IL37, IL9, JAK3, KRT7, LANCL1, MAMDC4, MAPK1, MMRN1, MRC1, MT-CO2, NFKB1, NSG2, PSMD7, PTGS2, RABEPK, RPSA, SCLY, SEC16A, SFTPD, SH3BP2, SOST, STAT4, TAL1, TLR2, TLR4,
TNF, TNFAIP3, TNFRSF11B, TNFSF11, TP63, TSKU, VIM, WDHD1

Gene list: Axial Spondyloarthritis
Link: https://www.disgenet.org/browser/0/1/0/C3203547
